Organism: Homo sapiens
Source: Enrichr library Virus-Host PPI P-HIPSTer 2020
Set type: human proteins that interact, or are predicted to interact, with a virus or viral protein
Resource: http://phipster.org/

Genes (36):
APP SFN MSN HSPA5 YWHAG BAIAP2L1 UBC HSPA4 B2M HSPA8 STAT3 VARS1 UBD SRC YWHAE EZR YWHAB ING5 SPTB RAD23B YWHAZ ING4 GRB2 PXN CSNK2A1
CALM1 SPTBN1 CTNNB1 BAG3 YWHAQ YWHAH ESR1 FN1 BRCA1 STAT1 EP300

Gene list: Human coronavirus OC43 nsp4 (gene: orf1ab)
